Organism: Homo sapiens
Source: Harmonizome dataset GeneSigDB Published Gene Signatures
Set type: PubMedID
Association: gene-PubMedID associations by PubMedID of publication reporting gene signature
Measurement: association by data aggregation

Genes (47):
G6PC1, PC, FBP1, AFP, CA8, CYP2C8, LCAT, CYP39A1, CFH, FABP4, RGN, S100A1, SLC25A19, HP, S100A9, CYP2F1, IGFBP2, CYP3A7, CPB2, ITIH4, CRP, A2M, PCK1, CAMP, LBP,
CLDN1, F10, F13B, CA5A, S100A8, CYP8B1, PFKFB1, HAO1, CYP3A5, APOC4, TTR, DEFB1, FABP1, F11, ACAT1, CYP4F8, CYP4A11, CYP2E1, APOA5, PPP1R3C, CFI, ABCD2

Gene set: 16138077-Table3
Study: PMID:16138077
Link: http://genesigdb.org/genesigdb/signaturedetail.jsp?signatureId=16138077-Table3
